# renal hypomagnesemia 5 with ocular involvement

Organism: Xenopus tropicalis
Source: Alliance of Genome Resources disease annotations
Evidence codes: IEA electronic annotation

A hypomagnesemia characterized by autosomal recessive inheritance of renal magnesium wasting with hypercalcinosis, progressive renal failure and severe ocular involvement that has material basis in homozygous mutation in the CLDN19 gene on chromosome 1p34.2.

Associated genes (1):
- cldn19 (claudin 19): implicated via orthology, IEA based on CLDN19 (Hsa)

Identifier: DOID:0060881
Synonyms: bilateral macular coloboma with hypercalciuria; CLDN19-RELATED CONDITION; familial hypomagnesemia with hypercalciuria, nephrocalcinosis and severe ocular involvement; FHHNC with severe ocular involvement; HOMG5; hypercalciuria-bilateral macular coloboma syndrome
Parent terms: is a primary hypomagnesemia; is a oculocerebrorenal syndrome; is a calcium metabolism disease; is a renal tubular transport disease; is a Hereditary Eye Diseases
